Organism: Homo sapiens
Source: Enrichr library Jensen DISEASES
Set type: genes associated with a disease
Resource: http://diseases.jensenlab.org/

Genes (76):
IFT57 PENK HAP1 QPRT PPP1R1B DRD1 SOD1 CHAT GYPE DRD2 CNR1 ATN1 FAM193A NTRK2 SLC1A2 UBQLN1 KYAT1 ATXN3 VPS13A CASP3 GRIN2B SNORD97 GDNF TBP NGF
SST ATXN2 HSF1 GRM5 AADAT ZNF141 NGFR NPY AFF2 PDE10A SIRT2 JPH3 GSX2 HYPK SLC18A2 PRPF40A TGM2 ZDHHC13 SLA2 CPLX2 TAC1 ZDHHC17 BDNF PDYN HIP1R
PPARGC1A KMO TNFRSF21 REST SIRT1 F8A2 PACSIN1 AR SNCA TXNDC9 SH3GL3 GRIK2 DLG4 NPS DNAJB1 DNM1L SYNDIG1L RASD2 CASP6 TCP1 CREB1 GRIN2A GFAP CREBBP HTT
TCERG1

Gene set: Huntington's disease
